Disease: Focal Emphysema
Species: Homo sapiens
Database: DisGeNET, curated associations
UMLS: C2350878
Class: Disease or Syndrome

Associated genes (12):
- AGER (advanced glycosylation end-product specific receptor): score 0.30; CTD; 1 papers
- CYP2A6 (cytochrome P450 family 2 subfamily A member 6): score 0.30; CTD; 1 papers
- ELN (elastin): score 0.30; CTD; 1 papers
- EPHX1 (epoxide hydrolase 1): score 0.30; CTD; 1 papers
- HMOX1 (heme oxygenase 1): score 0.30; CTD; 1 papers
- ITGB6 (integrin subunit beta 6): score 0.30; CTD; 1 papers
- MMP2 (matrix metallopeptidase 2): score 0.30; CTD; 1 papers
- MMP9 (matrix metallopeptidase 9): score 0.30; CTD; 1 papers
- MMP12 (matrix metallopeptidase 12): score 0.30; CTD; 2 papers
- SERPINA1 (serpin family A member 1): score 0.30; CTD; 1 papers
- TGFB1 (transforming growth factor beta 1): score 0.30; CTD; 1 papers
- TNF (tumor necrosis factor): score 0.30; CTD; 1 papers
